insulin receptor substrate binding
Sus scrofa, Gene Ontology annotations

Binding to an insulin receptor substrate (IRS) protein, an adaptor protein that bind to the transphosphorylated insulin and insulin-like growth factor receptors, are themselves phosphorylated and in turn recruit SH2 domain-containing signaling molecules to form a productive signaling complex.

Identifier: GO:0043560
Synonyms: insulin receptor substrate [protein] binding; IRS [protein] binding; IRS binding
Parent terms: is a protein binding
Aspect: molecular function
Evidence codes: IEA electronic annotation

Genes annotated directly: enables, IEA (7):
- IGF1R (insulin like growth factor 1 receptor)
- INSR (insulin receptor)
- INSRR (insulin receptor related receptor)
- LONP1 (lon peptidase 1, mitochondrial)
- NCL
- PIK3R1 (phosphoinositide-3-kinase regulatory subunit 1)
- ZNF592 (zinc finger protein 592)
